recombinational repair
Homo sapiens, Harmonizome dataset GO Biological Process Annotations 2023

A DNA repair process that involves the exchange, reciprocal or nonreciprocal, of genetic material between the broken DNA molecule and a homologous region of DNA. (Gene Ontology, GO_0000725)

Link: http://amigo.geneontology.org/amigo/term/GO_0000725
Set type: biological process
Association: gene-biological process associations from curated gene annotations
Measurement: association by literature curation

Genes (96):
ANKLE1, AP5S1, AP5Z1, AUNIP, BLM, BRCA1, BRCA2, CHD4, EID3, EPC1, ERCC4, ERCC5, EXD2, FBH1, FEN1, FSCN1, GEN1, HELQ, HUS1, HUS1B, INIP, INO80, INTS3, KAT5, KDM4D,
LIG3, MBTD1, MCM8, MCM9, MEIOB, MMS22L, MORF4L1, MRE11, NABP1, NABP2, NBN, NPC1, NSMCE1, NSMCE2, NSMCE3, NSMCE4A, NUCKS1, PALB2, POLL, POLN, PPP4C, PSMD14, RAD51, RAD51AP1, RAD51B,
RAD51C, RAD51D, RAD52, RAD54B, RBBP8, RECQL, RECQL4, RECQL5, REV3L, RFWD3, RHNO1, RMI1, RMI2, RNF138, RNF169, RPA1, RPA2, RPA3, RPA4, SAMHD1, SEM1, SFPQ, SFR1, SLF1, SLF2,
SLX1A, SLX4, SMC5, SMC6, SPIDR, STON1, SWI5, SWSAP1, TONSL, TOP3A, UBE2N, WDR48, WRN, XRCC2, XRCC3, XRCC5, XRCC6, YY1, ZFYVE26, ZMYND8, ZSWIM7
